protein neddylation
Homo sapiens, Gene Ontology annotations

Covalent attachment of the ubiquitin-like protein NEDD8 (RUB1) to another protein.

Identifier: GO:0045116
Synonyms: RUB1-protein conjugation
Parent terms: is a protein modification by small protein conjugation
Aspect: biological process
Evidence codes: IBA biological aspect of ancestor; IDA direct assay; IEA electronic annotation; IMP mutant phenotype; NAS non-traceable author statement

Genes annotated directly (16):
- COPS2 (COP9 signalosome subunit 2): involved in, NAS PMID:24421388
- COPS3 (COP9 signalosome subunit 3): involved in, NAS PMID:24421388
- COPS4 (COP9 signalosome subunit 4): involved in, NAS PMID:24421388
- COPS5 (COP9 signalosome subunit 5): involved in, NAS PMID:24421388
- COPS6 (COP9 signalosome subunit 6): involved in, NAS PMID:24421388
- COPS7A (COP9 signalosome subunit 7A): involved in, NAS PMID:24421388
- COPS8 (COP9 signalosome subunit 8): involved in, NAS PMID:24421388
- GPS1 (G protein pathway suppressor 1): involved in, NAS PMID:24421388
- NAE1 (NEDD8 activating enzyme E1 subunit 1): involved in, IDA PMID:10207026; IDA PMID:12740388; IMP PMID:36608681; IEA
- NEDD8 (NEDD8 ubiquitin like modifier): acts upstream of or within, IDA PMID:10500095 | involved in, IMP PMID:28891468; IBA; IEA
- RBX1 (ring-box 1): involved in, IDA PMID:19250909; IEA
- RNF7 (ring finger protein 7): involved in, IDA PMID:19250909; IEA
- TRIM40 (tripartite motif containing 40): involved in, IDA (has input IKBKG) PMID:21474709
- UBA3 (ubiquitin like modifier activating enzyme 3): involved in, IDA PMID:12740388; IEA; IBA
- UBE2F (ubiquitin conjugating enzyme E2 F (putative)): involved in, IDA PMID:19250909; IDA PMID:23300442; IBA; IEA
- UBE2M (ubiquitin conjugating enzyme E2 M): involved in, IDA PMID:19250909; IBA; IEA

Complexes and other annotated entities (1):
- COP9 signalosome variant 1: involved in, NAS PMID:24421388
